# hindlimb

Organism: Homo sapiens
Source: Harmonizome dataset GeneRIF Biological Term Annotations
Set type: biological term
Association: gene-biological term associations from literature-supported statements describing functions of genes
Measurement: association by literature curation

Either of two extremities of four-footed non-primate land animals. It usually consists of a femur, tibia and fibula, tarsals, metatarsals, and toes. (BRENDA Tissue and Enzyme Source Ontology, BTO_0002345)

Genes (9):
IGF1 KDR MMP9 NOS3 SERPINA4 SERPIND1 SOD1 TBX4 VEGFD
